Organism: Homo sapiens
Source: Harmonizome dataset GeneRIF Biological Term Annotations
Set type: biological term
Association: gene-biological term associations from literature-supported statements describing functions of genes
Measurement: association by literature curation

Genes (178):
ABCC6 ABCG5 ACTA1 ACTN1 ACTN3 ACTN4 ADAM10 ADAMTS15 ADIPOQ AFAP1 AGTR1 ANG APC APOA1 APOE APP AQP5 AQP8 ARF6 ARHGAP21 ARHGEF1 ARHGEF12 ARHGEF5 ARL4A ARRB1
AURKA BTRC C5 CAV1 CCND1 CD46 CDK4 CDK6 CENPA CNN3 CNR1 CNR2 CNTF COL1A1 COL3A1 COLQ CRP CRYAA CRYGC CRYGD CSNK1A1 CSNK2A1 CTTN CXADR CYP19A1
DIABLO DIAPH3 DLGAP5 DSG2 DTNA DTNBP1 DYSF E2F5 EDAR EDNRA EDNRB EEF1A1 EEF2 EFNA5 EGFR EIF4EBP1 ELAVL4 ELN ESR1 F10 F2R FAP FBLN5 FBN1 FBXO32
FGF8 FHOD1 FN1 FSCN1 FTO FZR1 GAL GCG GH1 GHRL GNAQ GP6 GRIA1 GRIA2 GRIA3 GRID2 GRIK1 H1-5 HBB HBG2 HFE HMGN5 HSP90AA1 HSPA4 IAPP
ICAM2 IGF1 IGL INS INSR ITGA2 ITGB1 ITPR3 KRTAP8-1 LMNA LOXL1 LTBP2 MAP3K20 MAPK1 MAPK3 MCAM MCL1 MEP1A MEP1B MIF MMP2 MMP9 MYH7 MYL2 MYLK3
NDRG1 NEU1 NF1 NFATC1 NFE2L2 NOS3 NPY NRP2 NT5C1A NUS1 OPA1 ORAI1 PAK1 PDLIM4 PLAGL2 PLD2 PPARGC1A PSD3 PTEN PTF1A RALA RHOA RHOD RHPN2 ROCK1
RTKN RYR1 S100A4 SCN9A SDC4 SERPINE1 SPG11 STAR STIM1 TAC1 TCF7L2 TEAD1 TF TGFB1 TGM2 TNC TNXB TPM3 TRIM63 TTN TTR TXN UCP3 VCAN VDR
VEGFA VIP VWF

Set: fiber
An elongated tapering thick-walled plant cell void at maturity that imparts elasticity, flexibility, and tensile strength. (BRENDA Tissue and Enzyme Source Ontology, BTO_0000450)
